Organism: Homo sapiens
Source: Harmonizome dataset PFOCR Pathway Figure Associations 2023
Set type: pathway

Genes (35):
RPL15, ILK, MNT, GDI2, NPC2, SHE, RPS19, MACROH2A2, KLF6, RPL12, TINAG, PSMC4, CAT, MMP1, RPL4, APC, ACTA2, ENO1, RPL23, HRAS, ELK1, ABCB10, HNRNPF, MCM3, FUS,
GRB2, KHSRP, E4F1, RPL31, RPS20, MSN, FSHR, BTK, MTA1, OAS2

Gene list: PMC3240668__F6
Fibronectin - c-Myc network (Pathway Figure Optical Character Recognition, )
Study: PMC3240668
Link: https://pfocr.wikipathways.org/figures/PMC3240668__F6.html
